Organism: Mus musculus
Source: miEAA, miRWalk GO mature

microRNAs (16):
- mmu-miR-148a-3p
- mmu-miR-34b-5p
- mmu-miR-181a-5p
- mmu-miR-541-5p
- mmu-miR-29b-3p
- mmu-miR-7b-5p
- mmu-miR-136-5p
- mmu-miR-324-3p
- mmu-miR-29a-3p
- mmu-miR-124-3p
- mmu-miR-17-5p
- mmu-miR-30e-5p
- mmu-miR-223-3p
- mmu-miR-9-5p
- mmu-miR-468-3p
- mmu-miR-15a-5p

microRNA set: GO0006306 dna methylation
